# ZNF568 (zinc finger protein 568)

Organism: Homo sapiens
Source: ChEA3, GTEx co-expression library
Content: the 300 genes whose expression follows the factor's most closely across GTEx samples

Co-expressed genes (300):
ZNF420, ZNF566, ZNF583, ZFP37, ZNF470, GNPDA2, ZNF461, ZFP28, ZFP30, RSF1, ZBTB41, ZNF585A, GPALPP1, ZNF510, ZFP82, SCAMP2, ZNF197, ZNF25, ZNF614, ZNF527, PCNP, BBS7, VAMP8, LYPLA2, TRAF3IP2-AS1,
LCA5, ZNF569, ATF2, TERF1, TRIM23, KBTBD3, KIDINS220, NF1, ZNF582, ZNF112, ZNF790, FTO, FAM66C, HDX, ZNF354C, ZNF285, ZBED8, POLR2M, LIN52, ARMC1, ZFP2, ZMYND11, MBD5, RPRD1A, ZFR,
CAMSAP2, ARRDC1, MIGA1, PGBD1, BMI1, ZNF286B, RFXAP, F11R, ZNF532, FRS2, BOLA3-DT, ZNF286A, ZNF790-AS1, LIFR-AS1, TRPC1, SMIM8, SPART, ANKRD13C, PPP1CA, NUCKS1, SOCS5, CHM, ZNF501, RUFY2, NAPRT,
CHIC1, RRAGB, ZSCAN26, TIGD7, ZNF260, RSRC1, KPNA5, GSTK1, POLR3F, DNM2, EPC2, RBSN, AKT3, ZNF615, MSANTD4, NKAPD1, RNPEP, ZNF471, ZNF542P, ZDHHC12, NLGN1, TOGARAM1, C5orf24, BRMS1L, NBEAL2,
HACE1, CRYZL1, GARNL3, CFAP418, KLHDC1, TNRC6C, MICU3, ARHGAP27, ACTR6, RBFOX2, EID1, ASH1L, MIB1, MPDZ, TNKS, ZDHHC17, ICE1, THAP10, ZNF283, RUSC2, ATRX, RNF146, APH1A, PCDHGA9, MINDY2,
MINDY3, KIFBP, SGCB, ARMCX1, CEP170, MBTPS2, TRIM14, ZNF585B, RIPK3, ZNF454, HPF1, GRN, PCDHGB2, ZNF639, ZNF227, ZNF175, PABPC5, CAMLG, ATG12, TMEM106B, LRCH2, HNRNPA1L2, PRELID3A, DIXDC1, ZNF302,
DIP2C, USP27X-DT, TAPBP, SP4, KATNAL1, MOSMO, ZNF781, RPS6KC1, PCDHGA6, ICA1L, PHAX, ZNF660, PCDHGA4, ZFP90, FAM218A, IFT38, SPIN3, FAM161B, ZNF34, ZNF549, PSIP1, TAS2R14, PURA, ARL14EP, CDC42BPA,
HECTD2, SH2D3A, ZNF181, ZNF626, DNM1L, MATR3, SBDSP1, ZKSCAN8P1, CASP10, ZNF582-DT, CPLANE1, ZFYVE9, PCDHB10, SOBP, H2AZ2, BAZ1B, VPS37B, DSTYK, TTLL7, DDHD2, WAC, PCDHGA5, CLN3, BICD1, TXNDC16,
RBFADN, EPDR1, ZFPM2, PSD4, ALDH16A1, TTLL11, SKA2, USP51, GTF2H5, EID2B, ZBTB7B, RASSF8, ZFP1, SLC67A1, CLASP2, LLGL2, PFDN4, MAP1B, CGRRF1, TAF9B, EFR3A, MAPK13, YAE1, CEP120, FAM133B,
ZC3H12B, TSLIG3B, MARK2, APRT, SCRN1, RNPEPL1, DNAJC24, MAGI2-AS3, PIK3C3, ZDHHC15, GUSBP1, RPAP2, ZNF529, ZNF528, TMEM238, MPDU1, NFYB, SIRT7, VN1R1, TMSB15B, TTC33, TEN1, FAM228B, SPOCK1, ZNF565,
CEP97, SKP1, ZMYM4, PCDHB18P, PCDHB4, KMT2A, FAM66B, MTMR9, ST14, EEF1AKMT1, NSRP1, LURAP1, TRAM2-AS1, COASY, OTUD6B-AS1, MAP9, PLD5, CYP2U1, PIM3, ZNF644, SPIRE1, ZNF347, TMEM242, ZNF221, ZNF567-DT,
UNC93B1, VAMP4, RPRD2, ZNF322, APPBP2, TUBGCP4, SLC50A1, CAPS2, USP45, LSR, TSPAN14, DENND5B, MMP16, ARB2A, MACROH2A1, PYGO1, SH3BP1, ZNF17, SPIN2B, GNB2, PLEKHA3, RAB11FIP1, PPP4C, ZNF415, PPP3CB
